microRNA set: positive regulation of mesenchymal stem cell differentiation
Species: Homo sapiens
Database: miEAA, miRPathDB GO Biological process mature

microRNAs (2):
hsa-miR-132-3p, hsa-miR-1-3p
